Organism: Homo sapiens
Source: Harmonizome dataset GO Biological Process Annotations 2023
Set type: biological process
Association: gene-biological process associations from curated gene annotations
Measurement: association by literature curation

Genes (54):
ZNFX1 OAS3 IFIT1 HMGA2 IFITM1 RNASEL MAVS APOBEC3B ZC3HAV1 CCL5 IFIT5 APOBEC3A SRPK2 IFI16 RESF1 SHFL ISG20 EIF2AK2 MORC2 APOBEC3G TNF PROX1 IFNL3 IFNB1 SETDB1
TASOR BST2 ILF3 APOBEC3D BTBD17 TRIM6 BANF1 SRPK1 SLPI MX1 FAM111A MPHOSPH8 OAS2 OAS1 ISG15 IFITM2 N4BP1 RSAD2 OASL APOBEC3F APOBEC3C INPP5K IFIH1 TNIP1 APOBEC3H
AICDA PLSCR1 LTF IFITM3

Gene set: negative regulation of viral genome replication
Any process that stops, prevents, or reduces the frequency, rate or extent of viral genome replication. (Gene Ontology, GO_0045071)
Link: http://amigo.geneontology.org/amigo/term/GO_0045071
